Compound: Fraxetin
Species: Homo sapiens
Database: DSigDB
Evidence: ChEMBL activity

Targets (3):
- ALOX15 (arachidonate 15-lipoxygenase): Potency 12589.3 nM
- HSD17B10 (hydroxysteroid 17-beta dehydrogenase 10): Potency 7943.3 nM; Potency 794.3 nM; Potency 1584.9 nM
- KDM4A (lysine demethylase 4A): Potency 6309.6 nM
